Organism: Rattus norvegicus
Source: miEAA, miRWalk GO mature

microRNAs (2):
- rno-miR-214-3p
- rno-miR-132-3p

microRNA set: GO0050839 cell adhesion molecule binding
